Gene set: galnt1
Organism: Homo sapiens
Source: Harmonizome dataset GeneRIF Biological Term Annotations
Set type: biological term
Association: gene-biological term associations from literature-supported statements describing functions of genes
Measurement: association by literature curation
polypeptide N-acetylgalactosaminyltransferase 1. This gene encodes a member of the UDP-N-acetyl-alpha-D-galactosamine:polypeptide N-acetylgalactosaminyltransferase (GalNAc-T) family of enzymes. GalNAc-Ts initiate mucin-type O-linked glycosylation in the Golgi apparatus by catalyzing the transfer of GalNAc to serine and threonine residues on target proteins. They are characterized by an N-terminal transmembrane domain, a stem region, a lumenal catalytic domain containing a GT1 motif and Gal/GalNAc transferase motif, and a C-terminal ricin/lectin-like domain. GalNAc-Ts have different, but overlapping, substrate specificities and patterns of expression. Transcript variants derived from this gene that utilize alternative polyA signals have been described in the literature. [provided by RefSeq, Jul 2008] (NCBI Entrez Gene Database, 2589)

Genes (3):
MIR129-1 GALNT1 SOX4
